# utilization of nitrogen source: decreased rate (ammonium)

Organism: Saccharomyces cerevisiae S288C
Source: Saccharomyces Genome Database phenotype annotations

Genes whose perturbation gives this phenotype (120):
- ABF2 (DNA-binding protein ABF2): null, systematic mutation set PMID:24721214
- ADH2 (alcohol dehydrogenase ADH2): null, systematic mutation set PMID:24721214
- AIM22 (putative lipoate--protein ligase): null, systematic mutation set PMID:24721214
- ASP1 (asparaginase ASP1): null, systematic mutation set PMID:24721214
- ATP22 (Atp22p): null, systematic mutation set PMID:24721214
- BCS1 (bifunctional AAA family ATPase chaperone/translocase BCS1): null, systematic mutation set PMID:24721214
- BNI1 (formin BNI1): null, systematic mutation set PMID:24721214
- CAT5 (putative monooxygenase CAT5): null, systematic mutation set PMID:24721214
- CBP4 (Cbp4p): null, systematic mutation set PMID:24721214
- COA4 (Coa4p): null, systematic mutation set PMID:24721214
- COQ1 (trans-hexaprenyltranstransferase): null, systematic mutation set PMID:24721214
- COQ2 (4-hydroxybenzoate octaprenyltransferase): null, systematic mutation set PMID:24721214
- COQ3 (hexaprenyldihydroxybenzoate methyltransferase): null, systematic mutation set PMID:24721214
- COQ5 (2-hexaprenyl-6-methoxy-1,4-benzoquinone methyltransferase): null, systematic mutation set PMID:24721214
- COQ6 (putative N,N-dimethylaniline monooxygenase COQ6): null, systematic mutation set PMID:24721214
- COR1 (ubiquinol--cytochrome-c reductase subunit COR1): null, systematic mutation set PMID:24721214
- COX12 (cytochrome c oxidase subunit VIb): null, systematic mutation set PMID:24721214
- CTR1 (high-affinity Cu transporter CTR1): null, systematic mutation set PMID:24721214
- CUL3 (cullin CUL3): null, systematic mutation set PMID:24721214
- CYC1 (cytochrome c isoform 1): null, systematic mutation set PMID:24721214
- DCG1 (Dcg1p): null, systematic mutation set PMID:24721214
- DCK1 (guanine nucleotide exchange factor DCK1): null, systematic mutation set PMID:24721214
- DEG1 (pseudouridine synthase DEG1): null, systematic mutation set PMID:24721214
- DHH1 (DExD/H-box ATP-dependent RNA helicase DHH1): null, systematic mutation set PMID:24721214
- DOA4 (ubiquitin-specific protease DOA4): null, systematic mutation set PMID:24721214
- ETR1 (enoyl-): null, systematic mutation set PMID:24721214
- FKS1 (1,3-beta-D-glucan synthase): null, systematic mutation set PMID:24721214
- FMT1 (methionyl-tRNA formyltransferase): null, systematic mutation set PMID:24721214
- FTR1 (high-affinity iron permease FTR1): null, systematic mutation set PMID:24721214
- FZO1 (mitofusin): null, systematic mutation set PMID:24721214
- GEP4 (phosphatidylglycerophosphatase): null, systematic mutation set PMID:24721214
- GIM4 (tubulin-binding prefolding complex subunit GIM4): null, systematic mutation set PMID:24721214
- GLK1 (glucokinase): null, systematic mutation set PMID:24721214
- GSH2 (glutathione synthase): null, systematic mutation set PMID:24721214
- HMT1 (protein-arginine omega-N methyltransferase HMT1): null, systematic mutation set PMID:24721214
- HOI1 (lipid homeostasis maintenance protein HOI1): null, systematic mutation set PMID:24721214
- HRQ1 (ATP-dependent 3'-5' DNA helicase): null, systematic mutation set PMID:24721214
- HSV2 (phosphatidylinositol-3,5-bisphosphate binding protein HSV2): null, systematic mutation set PMID:24721214
- HTD2 (hydroxyacyl-thioester dehydratase HTD2): null, systematic mutation set PMID:24721214
- IFM1 (translation initiation factor 2): null, systematic mutation set PMID:24721214
- IMG1 (mitochondrial 54S ribosomal protein bL19m IMG1): null, systematic mutation set PMID:24721214
- IMG2 (mitochondrial 54S ribosomal protein mL49 IMG2): null, systematic mutation set PMID:24721214
- INO2 (Ino2p): null, systematic mutation set PMID:24721214
- KGD2 (dihydrolipoyl transsuccinylase): null, systematic mutation set PMID:24721214
- KTI11 (Kti11p): null, systematic mutation set PMID:24721214
- LNP1 (Lnp1p): null, systematic mutation set PMID:24721214
- LTP1 (tyrosine protein phosphatase LTP1): null, systematic mutation set PMID:24721214
- MCT1: null, systematic mutation set PMID:24721214
- MET16 (phosphoadenylyl-sulfate reductase (thioredoxin)): null, systematic mutation set PMID:24721214
- MFM1 (Mfm1p): null, systematic mutation set PMID:24721214
- MGM1 (dynamin-related GTPase MGM1): null, systematic mutation set PMID:24721214
- MIP1 (DNA-directed DNA polymerase gamma MIP1): null, systematic mutation set PMID:24721214
- MRM1 (Mrm1p): null, systematic mutation set PMID:24721214
- MRP10 (mitochondrial 37S ribosomal protein mS37 MRP10): null, systematic mutation set PMID:24721214
- MRP49 (mitochondrial 54S ribosomal protein mL61 MRP49): null, systematic mutation set PMID:24721214
- MRPL1 (mitochondrial 54S ribosomal protein uL1m MRPL1): null, systematic mutation set PMID:24721214
- MRPL11 (mitochondrial 54S ribosomal protein uL10m MRPL11): null, systematic mutation set PMID:24721214
- MRPL20 (mitochondrial 54S ribosomal protein mL58 MRPL20): null, systematic mutation set PMID:24721214
- MRPL35 (mitochondrial 54S ribosomal protein mL38 MRPL35): null, systematic mutation set PMID:24721214
- MRPL37 (mitochondrial 54S ribosomal protein mL54 MRPL37): null, systematic mutation set PMID:24721214
- MRPL39 (mitochondrial 54S ribosomal protein bL33m MRPL39): null, systematic mutation set PMID:24721214
- MRPL8 (mitochondrial 54S ribosomal protein bL17m MRPL8): null, systematic mutation set PMID:24721214
- MRPS35 (mitochondrial 37S ribosomal protein mS45 MRPS35): null, systematic mutation set PMID:24721214
- MST1 (threonine--tRNA ligase MST1): null, systematic mutation set PMID:24721214
- MTF1 (RNA polymerase specificity factor): null, systematic mutation set PMID:24721214
- MTF2 (Mtf2p): null, systematic mutation set PMID:24721214
- MTG1 (putative GTPase MTG1): null, systematic mutation set PMID:24721214
- NAM2 (leucine--tRNA ligase NAM2): null, systematic mutation set PMID:24721214
- NDI1 (NADH-ubiquinone reductase (H(+)-translocating) NDI1): null, systematic mutation set PMID:24721214
- NEM1 (Nem1-Spo7 phosphatase catalytic subunit NEM1): null, systematic mutation set PMID:24721214
- NHA1 (Nha1p): null, systematic mutation set PMID:24721214
- OPI1 (transcriptional regulator OPI1): null, systematic mutation set PMID:24721214
- OXA1 (membrane insertase OXA1): null, systematic mutation set PMID:24721214
- PCP1 (rhomboid protease PCP1): null, systematic mutation set PMID:24721214
- PET111 (Pet111p): null, systematic mutation set PMID:24721214
- PET112 (glutamyl-tRNA(Gln) amidotransferase subunit PET112): null, systematic mutation set PMID:24721214
- PET117 (Pet117p): null, systematic mutation set PMID:24721214
- PET130 (Pet130p): null, systematic mutation set PMID:24721214
- PHO5 (acid phosphatase PHO5): null, systematic mutation set PMID:24721214
- POR1 (porin POR1): null, systematic mutation set PMID:24721214
- POX1 (acyl-CoA oxidase): null, systematic mutation set PMID:24721214
- PTH1 (aminoacyl-tRNA hydrolase): null, systematic mutation set PMID:24721214
- QRI5 (mitochondrial 37S ribosomal protein mS38 QRI5): null, systematic mutation set PMID:24721214
- RPE1 (ribulose-phosphate 3-epimerase RPE1): null, systematic mutation set PMID:24721214
- RPL24B (60S ribosomal protein eL24 RPL24B): null, systematic mutation set PMID:24721214
- RSM19 (mitochondrial 37S ribosomal protein uS19m RSM19): null, systematic mutation set PMID:24721214
- RSM7 (mitochondrial 37S ribosomal protein uS7m RSM7): null, systematic mutation set PMID:24721214
- RTG2 (Rtg2p): null, systematic mutation set PMID:24721214
- SDH1 (succinate dehydrogenase flavoprotein subunit SDH1): null, systematic mutation set PMID:24721214
- SDH5 (succinate dehydrogenase assembly factor SDH5): null, systematic mutation set PMID:24721214
- SDH7 (Sdh7p): null, systematic mutation set PMID:24721214
- SIT4 (type 2A-related serine/threonine-protein phosphatase SIT4): null, systematic mutation set PMID:24721214
- SNF4 (AMP-activated serine/threonine-protein kinase regulatory subunit SNF4): null, systematic mutation set PMID:24721214
- SNF7 (ESCRT-III subunit protein SNF7): null, systematic mutation set PMID:24721214
- SRB2 (Srb2p): null, systematic mutation set PMID:24721214
- SSN2 (Ssn2p): null, systematic mutation set PMID:24721214
- STB5 (Stb5p): null, systematic mutation set PMID:24721214
- SWS2 (mitochondrial 37S ribosomal protein uS13m SWS2): null, systematic mutation set PMID:24721214
- TDA3 (Tda3p): null, systematic mutation set PMID:24721214
- TEC1 (Tec1p): null, systematic mutation set PMID:24721214
- TRM1 (tRNA (guanine26-N2)-dimethyltransferase): null, systematic mutation set PMID:24721214
- TUS1 (Rho family guanine nucleotide exchange factor TUS1): null, systematic mutation set PMID:24721214
- UBP3 (mRNA-binding ubiquitin-specific protease UBP3): null, systematic mutation set PMID:24721214
- VAM7 (Vam7p): null, systematic mutation set PMID:24721214
- VMA2 (H(+)-transporting V1 sector ATPase subunit B): null, systematic mutation set PMID:24721214
- VMA7 (H(+)-transporting V1 sector ATPase subunit F): null, systematic mutation set PMID:24721214
- VPS1 (dynamin-like GTPase VPS1): null, systematic mutation set PMID:24721214
- VPS28 (ESCRT-I subunit protein VPS28): null, systematic mutation set PMID:24721214
- YCK1 (serine/threonine protein kinase YCK1): null, systematic mutation set PMID:24721214
- YDL172C: null, systematic mutation set PMID:24721214
- YDR199W: null, systematic mutation set PMID:24721214
- YGR226C: null, systematic mutation set PMID:24721214
- YHL005C (uncharacterized protein): null, systematic mutation set PMID:24721214
- YIM2 (Dubious open reading frame; unlikely to encode a functional protein, based on available experimental and comparative sequence data; not conserved in closely related Saccharomyces species; 5% of ORF overlaps the verified gene IMP1): null, systematic mutation set PMID:24721214
- YJL120W: null, systematic mutation set PMID:24721214
- YJR037W: null, systematic mutation set PMID:24721214
- YLR124W: null, systematic mutation set PMID:24721214
- YNL043C: null, systematic mutation set PMID:24721214
- YNL057W: null, systematic mutation set PMID:24721214
- YNL108C (uncharacterized protein): null, systematic mutation set PMID:24721214

Parent terms: is a utilization of nitrogen source: decreased rate
